# T cell differentiation in thymus

Organism: Sus scrofa
Source: Gene Ontology annotations
Aspect: biological process
Evidence codes: IEA electronic annotation; ISS sequence or structural similarity

The process in which a precursor cell type acquires the specialized features of a T cell via a differentiation pathway dependent upon transit through the thymus.

Genes annotated directly (1):
- RAG1 (recombination activating 1): involved in, IEA; ISS

Genes annotated directly: involved in, IEA (5):
- ADAM17 (ADAM metallopeptidase domain 17)
- GLI3 (GLI family zinc finger 3)
- RABL3 (RAB, member of RAS oncogene family like 3)
- RIPK3 (receptor interacting serine/threonine kinase 3)
- SHH (sonic hedgehog signaling molecule)

Further genes annotated to more specific terms (5):
AIRE, CD3D, CD3E, CD3G, JAG2

Identifier: GO:0033077
Synonyms: thymic T cell differentiation; thymocyte cell differentiation; thymocyte differentiation
Parent terms: is a T cell differentiation
Child terms with annotated genes: thymic T cell selection (7)
